Organism: Homo sapiens
Source: GenCC gene-disease validity submissions

Genes (1):
- DHDDS (dehydrodolichyl diphosphate synthase subunit): strong (autosomal dominant, Labcorp Genetics (formerly Invitae)) PMID:23934111 PMID:29100083; strong (autosomal dominant, G2P) PMID:29100083; strong (autosomal dominant, PanelApp Australia) PMID:29100083 PMID:34382076; definitive (autosomal dominant, Natera)

Disease: developmental delay and seizures with or without movement abnormalities
Identifier: MONDO:0044326
